Organism: Danio rerio
Source: Alliance of Genome Resources disease annotations
Evidence codes: IEA electronic annotation

Associated genes (2):
- kita (KIT proto-oncogene, receptor tyrosine kinase a): marker via orthology, IEA based on KIT (Hsa)
- kitb (KIT proto-oncogene, receptor tyrosine kinase b): marker via orthology, IEA based on KIT (Hsa)

Disease: endometrial stromal sarcoma
An endometrial stromal tumor that has material basis in connective tissue.
Identifier: DOID:4226
Synonyms: endometrial stromal sarcoma, high grade; endometrial stromal sarcomas; ESS; undifferentiated endometrial sarcoma
Parent terms: is a endometrial stromal tumor; is a Complex and Mixed Neoplasms
